Organism: Mus musculus
Source: Alliance of Genome Resources curated wild-type expression
Aspect: anatomical structure
Further genes annotated only to more specific terms: 2423

Genes expressed here (1):
- Hoxa11 (homeobox A11): (TS19, RNA in situ) PMID:23913823

Structure: limb segment
Identifier: EMAPA:37032
Parent terms: part of limb
Child terms with annotated genes: autopod (1475); stylopod (1546); zeugopod (1015)
